# Cervical Squamous Intraepithelial Neoplasia

Organism: Homo sapiens
Source: Enrichr library DisGeNET
Set type: genes associated with a disease
Resource: https://www.disgenet.org

Genes (49):
- OR10A4 (olfactory receptor family 10 subfamily A member 4)
- CSF3 (colony stimulating factor 3)
- HMGB1 (high mobility group box 1)
- CENPH (centromere protein H)
- EXT1 (exostosin glycosyltransferase 1)
- PTGS2 (prostaglandin-endoperoxide synthase 2)
- CDKN2A (cyclin dependent kinase inhibitor 2A)
- FN1 (fibronectin 1)
- CYP1A1 (cytochrome P450 family 1 subfamily A member 1)
- NRP1 (neuropilin 1)
- MAL (mal, T cell differentiation protein (MAL blood group))
- KDM4B (lysine demethylase 4B)
- FHIT (fragile histidine triad diadenosine triphosphatase)
- ADSS1 (adenylosuccinate synthase 1)
- EGFR (epidermal growth factor receptor)
- IL10 (interleukin 10)
- VEGFA (vascular endothelial growth factor A)
- KRT14 (keratin 14)
- MET (MET proto-oncogene, receptor tyrosine kinase)
- S100A9 (S100 calcium binding protein A9)
- PYCARD (PYD and CARD domain containing)
- LAMB2 (laminin subunit beta 2)
- TP53 (tumor protein p53)
- ANXA2 (annexin A2)
- CXCL8 (C-X-C motif chemokine ligand 8)
- CADM1 (cell adhesion molecule 1)
- TERT (telomerase reverse transcriptase)
- FBXW7 (F-box and WD repeat domain containing 7)
- MMP2 (matrix metallopeptidase 2)
- IL7 (interleukin 7)
- PDXP (pyridoxal phosphatase)
- BUB1 (BUB1 mitotic checkpoint serine/threonine kinase)
- MTHFR (methylenetetrahydrofolate reductase)
- ACVR2A (activin A receptor type 2A)
- MLH1 (mutL homolog 1)
- GSTM1 (glutathione S-transferase mu 1)
- TLR4 (toll like receptor 4)
- TSC1 (TSC complex subunit 1)
- HRAS (HRas proto-oncogene, GTPase)
- APC (APC regulator of Wnt signaling pathway)
- TNF (tumor necrosis factor)
- MBD2 (methyl-CpG binding domain protein 2)
- MYC (MYC proto-oncogene, bHLH transcription factor)
- TGFB1 (transforming growth factor beta 1)
- MAP2K5 (mitogen-activated protein kinase kinase 5)
- PCNA (proliferating cell nuclear antigen)
- LAMA3 (laminin subunit alpha 3)
- STS (steroid sulfatase)
- MT-CO2 (mitochondrially encoded cytochrome c oxidase II)
